GO term: germ cell development
Species: Mus musculus
Database: Gene Ontology annotations
Description: The process whose specific outcome is the progression of an immature germ cell over time, from its formation to the mature structure (gamete). A germ cell is any reproductive cell in a multicellular organism.
Identifier: GO:0007281
Synonyms: germ-cell development
Parent terms: is a developmental process involved in reproduction; is a cellular process involved in reproduction in multicellular organism; is a cell development; part of gamete generation
Child terms with annotated genes: spermatid development (328); germ-line stem cell division (6); oogenesis (107); oocyte development (57); genomic imprinting (28)
Aspect: biological process
Further genes annotated only to more specific terms: 438
Evidence codes: IBA biological aspect of ancestor; IDA direct assay; IEA electronic annotation; IGI genetic interaction; IMP mutant phenotype; ISO sequence orthology; ISS sequence or structural similarity; NAS non-traceable author statement; TAS traceable author statement

Genes annotated directly (40):
- Zfp37 (zinc finger protein 37): acts upstream of or within, TAS PMID:8660973
- Nanos3 (nanos C2HC-type zinc finger 3): involved in, ISS; ISO
- Wt1 (WT1 transcription factor): acts upstream of or within, IMP (occurs in germ cell of testis; results in development of male germ cell) PMID:15063178
- H1f9 (H1.9 linker histone): involved in, ISO
- Bax (BCL2-associated X protein): acts upstream of or within, IGI with Bcl2l1 (results in development of spermatogonium) PMID:10894153
- Akt1 (Akt serine/threonine kinase 1): acts upstream of or within, IDA PMID:12140361
- Bcl2l1 (BCL2-like 1): acts upstream of or within, IGI with Bax (results in development of spermatogonium) PMID:10894153; IMP (results in development of primordial germ cell) PMID:10894153
- Asz1 (ankyrin repeat, SAM and basic leucine zipper domain containing 1): involved in, NAS PMID:12040005
- Npr2 (natriuretic peptide receptor 2): involved in, IMP PMID:25012822
- Zfx (zinc finger protein X-linked): acts upstream of or within, IMP (results in development of germ cell) PMID:9187153
- Rps6kb1 (ribosomal protein S6 kinase B1): acts upstream of or within, IDA PMID:12140361
- Prss43 (serine protease 43): acts upstream of or within, IDA PMID:23536369 | involved in, IBA
- Dnd1 (DND microRNA-mediated repression inhibitor 1): acts upstream of or within, IMP (occurs in reproductive system; results in development of germ cell) PMID:15902260 | involved in, IEA; ISO
- Rnf2 (ring finger protein 2): involved in, IMP PMID:23486062
- Kitl (kit ligand): acts upstream of or within, TAS PMID:12140361
- Msh2 (mutS homolog 2): acts upstream of or within, IMP (occurs in testis; results in development of male germ cell) PMID:17912366
- Dazl (deleted in azoospermia-like): acts upstream of or within, IMP PMID:14611631; IMP (occurs in germ cell of testis; results in development of male germ cell) PMID:16310179; IMP PMID:9288969
- Ercc1 (excision repair cross-complementing rodent repair deficiency, complementation group 1): acts upstream of or within, IMP (occurs in testis; results in development of male germ cell) PMID:17912366
- Bmp4 (bone morphogenetic protein 4): acts upstream of or within, IMP (occurs in embryo; results in development of germ cell) PMID:15289457
- Tdrd1 (tudor domain containing 1): involved in, IMP PMID:17038506
- Mtor (mechanistic target of rapamycin kinase): acts upstream of or within, IDA PMID:12140361
- Fancc (Fanconi anemia, complementation group C): acts upstream of or within, IMP PMID:8704201
- Kit (Kit proto-oncogene receptor tyrosine kinase): acts upstream of or within, TAS PMID:12140361
- Map7 (microtubule-associated protein 7): acts upstream of or within, IMP (results in development of germ cell) PMID:10837026
- Prdm1 (PR domain containing 1, with ZNF domain): acts upstream of or within, IGI with Lin28a PMID:19578360
- Cxcr4 (C-X-C motif chemokine receptor 4): acts upstream of or within, IMP PMID:12900445
- Tdrd6 (tudor domain containing 6): acts upstream of or within, IDA (results in development of spermatocyte) PMID:17141210
- Tial1 (Tia1 cytotoxic granule-associated RNA binding protein-like 1): acts upstream of or within, IMP PMID:9482885
- Bmp8b (bone morphogenetic protein 8b): involved in, IMP PMID:10894154; IEA
- Acvr1 (activin A receptor, type 1): acts upstream of or within, IMP (occurs in primordial germ cell of yolk sac) PMID:15289457
- Smad5 (SMAD family member 5): acts upstream of or within, IMP (occurs in primordial germ cell of trunk mesenchyme; results in development of primordial germ cell) PMID:11404080
- Prdm14 (PR domain containing 14): acts upstream of or within, IMP (occurs in ovary) PMID:18622394; IMP (occurs in testis) PMID:18622394 | involved in, IMP PMID:26523391; IMP PMID:27281218
- Ehmt2 (euchromatic histone lysine N-methyltransferase 2): acts upstream of or within, IMP (occurs in ovary; results in development of oocyte) PMID:17599069; IMP (occurs in seminiferous tubule; results in development of oocyte) PMID:17599069
- Lin28a (lin-28 homolog A): acts upstream of or within, IGI with Prdm1 PMID:19578360; IMP PMID:19578360
- Tdrd7 (tudor domain containing 7): acts upstream of or within, IDA (results in development of spermatocyte) PMID:17141210
- Dsp (desmoplakin): involved in, IMP PMID:35119382
- Bmp8a (bone morphogenetic protein 8a): acts upstream of or within, IMP PMID:10894154 | involved in, IEA
- Rara (retinoic acid receptor, alpha): involved in, IMP PMID:15901285
- Prss42 (serine protease 42): acts upstream of or within, IDA PMID:23536369
- Cxcl12 (C-X-C motif chemokine ligand 12): acts upstream of or within, IDA PMID:12900445

Genes annotated directly: involved in, IBA (4):
- Ddx4 (DEAD box helicase 4)
- Prss44 (serine protease 44)
- Stau1 (staufen double-stranded RNA binding protein 1)
- Stau2 (staufen double-stranded RNA binding protein 2)

Genes annotated directly: involved in, IEA (29):
Angpt2, Btbd35f1, Btbd35f10, Btbd35f12, Btbd35f13, Btbd35f14, Btbd35f15, Btbd35f16, Btbd35f17, Btbd35f18, Btbd35f2, Btbd35f21, Btbd35f22, Btbd35f23, Btbd35f24, Btbd35f25, Btbd35f26, Btbd35f27, Btbd35f28, Btbd35f29, Btbd35f6, Btbd35f7, Btbd35f8, Dzip1, Fer,
Gmcl1, Kat5, Kat8, Tdrd5
